Transcription factor: MATR3 (matrin 3)
Species: Homo sapiens
Database: TransmiR v3, ChIP-seq

Level 1: binding at a predicted promoter (2):
hsa-mir-12136, hsa-mir-4485
